Phenotype: Trimethylaminuria
Organism: Homo sapiens
Source: Human Phenotype Ontology gene annotations
Increased concentration of trimethylamine in the urine.
Identifier: HP:0003614
Synonyms: High urine trimethylamine levels
Parent terms: is a Abnormal urine metabolite level

Genes with this phenotype in their diseases (1):
- FMO3 (flavin containing dimethylaniline monoxygenase 3): severe primary trimethylaminuria (OMIM:602079); Severe primary trimethylaminuria (ORPHA:468726, very frequent)
